Ombrabulin
Homo sapiens, Probes & Drugs

Targets (15):
- TUBA1A (tubulin alpha 1a): inhibitor; drug target
- TUBA1B (tubulin alpha 1b): inhibitor; drug target
- TUBA1C (tubulin alpha 1c): inhibitor; drug target
- TUBA3C (tubulin alpha 3c): inhibitor; drug target
- TUBA3E (tubulin alpha 3e): inhibitor; drug target
- TUBA4A (tubulin alpha 4a): inhibitor; drug target
- TUBB (tubulin beta class I): inhibitor; drug target
- TUBB1 (tubulin beta 1 class VI): inhibitor; drug target
- TUBB2A (tubulin beta 2A class IIa): inhibitor; drug target
- TUBB2B (tubulin beta 2B class IIb): biochemical pActivity 4.87
- TUBB3 (tubulin beta 3 class III): inhibitor; drug target
- TUBB4A (tubulin beta 4A class IVa): inhibitor; drug target
- TUBB4B (tubulin beta 4B class IVb): inhibitor; drug target
- TUBB6 (tubulin beta 6 class V): inhibitor; drug target
- TUBB8 (tubulin beta 8 class VIII): inhibitor; drug target
